Organism: Homo sapiens
Source: ChEA3 tissue library, brain
Content: genes co-expressed with the factor in samples of this tissue

Co-expressed genes (300):
TIMP2 CANX LAMB2 MRC2 SEC61A1 CHPF DDR1 CALR GANAB SCARB2 LAMP1 SELENON MSN P4HB UBA1 PRKCSH PSAP SCARF2 PRPH NUCB1 ADAM9 ANKRD52 SDC3 PLXNB2 FBLN5
GALNT2 FLNA FADS2 TSSK5P PDIA3 TMBIM6 SBNO2 EFEMP2 ITGA7 CTNNA1 PLEC DCHS1 CAPN5 FSTL1 AGRN CAPN1 CTNNB1 CD99 SLC4A2 ISY1-RAB43 SPARC PLD3 S100A10 USP5 SLC44A2
NFE2L1 LASP1 PPIB CD151 GNG12 LRP10 CHST3 TTYH3 WDR1 RHOC MXRA7 ARHGDIA APLP2 PRRC2A HDLBP LGALS3BP SLC39A7 COPG1 SHC1 FKBP9 TLN1 LRP1 PYGB SULF2 BSG
VAT1 TAGLN2 PKN1 GNS ACADVL FKBP10 PBXIP1 UBE2H GPR107 MMP15 LLGL1 CLIC4 CDKN1A TMED10 ITGB5 MAN1B1 IGFBP2 GRN C4A WDR6 CTSD RPN1 LYPD1 ACTN4 AKT1
MEGF8 ERGIC1 TMED7 BAG6 CAP1 ECEL1 ANXA6 PTK7 GOLM1 MCL1 ZYX EXOC7 EIF4G2 IL6ST TMEM132A ADAMTS15 LTBP3 RAVER1 GPC1 CAPNS1 COL5A2 ITGAV AP2B1 FAM20C COL4A2
SLC12A4 TAPBP LIFR ITGB4 GBF1 INPPL1 TGFB2 SCN9A MAN2B1 SHISA5 FAT1 HLA-A SH3PXD2B ARFGAP1 HYOU1 RUSF1 DAG1 VAT1L TRIM28 RRBP1 ABHD2 TM9SF3 LAMC1 EIF4G1 RAB5C
GLG1 HLA-C COPA ACTR3 RGL2 TMEM132E SOCS3 ACLY CAVIN1 PROS1 STRN4 GJD3 KIRREL1 MCAM TNS1 ITGB1 FHL1 IGSF3 CLIP2 PLOD1 YKT6 RAB31 COL18A1 NEK6 A2M
TNFRSF1A IFI16 ABCD1 PMP22 DLG5 MAZ GALNT10 PTPRS PCDHGB4 FLII IGF2R TAP2 PLPPR2 YWHAQ C4B CNOT12 TIMP3 SEPTIN2 DPYSL3 NRP1 NDST1 CACNG4 LGALS1 POLR2A MYL6
OSMR TNPO2 LAPTM4A ACHE MAGED1 NOMO1 CUL7 SLC18A3 SEC16A BCL9L TSPAN17 FLNC QSOX1 SH3BP4 PDGFRB RIC8A GRAMD1A CP TMEM259 SEPTIN9 HNRNPL CPD AHNAK2 CD81 PITPNM1
DENND2B NPLOC4 NACC2 FLNB THBS2 FLOT2 ATP6AP1 OBSL1 MAP4 FURIN SERPINH1 DDR2 GNB1 NOTCH2 DBN1 AFF4 NEO1 SLC34A3 COL4A1 UBC TRIM47 HSP90B1 PGGHG TFE3 IRF2BP1
PACS1 TRPC4AP PKM EMILIN1 TRAF7 CAPN2 TWIST2 CHPF2 ADAM15 TAOK2 FBXO32 ABCA3 RBMS1 SMG5 PCDHGC3 CDC42 PIEZO1 FBRS EXT2 EPHX1 ADGRA2 GJA1 MYH9 TPP1 MTPN
GFRA1 COL1A2 ZSWIM8 CCDC80 MLC1 U2AF2 JAK1 TPD52L2 SREBF2 LBH CELSR1 ARF1 INTS1 SIN3B AMIGO2 B4GALT5 ZC3H7B SEC24C KIFC3 HK1 NUMA1 BMP1 TAP1 FLOT1 C1R

Transcription factor: STAT3 (signal transducer and activator of transcription 3)
